# Abnormal Neural Tube Morphology (MP:0002151)

Organism: Mus musculus
Source: Enrichr library KOMP2 Mouse Phenotypes 2022
Set type: genes associated with a phenotype
Resource: https://www.mousephenotype.org/

Genes (57):
- Afdn (afadin, adherens junction formation factor)
- Alg10 (ALG10 alpha-1,2-glucosyltransferase)
- Ankmy2 (ankyrin repeat and MYND domain containing 2)
- Asf1a (anti-silencing function 1A histone chaperone)
- Atp1b3 (ATPase, Na+/K+ transporting, beta 3 polypeptide)
- Brap (BRCA1 associated protein)
- Chordc1 (cysteine and histidine rich domain containing 1)
- Cul5 (cullin 5)
- Cxadr (coxsackie virus and adenovirus receptor)
- Ddx6 (DEAD-box helicase 6)
- Dennd1a (DENN domain containing 1A)
- Dsp (desmoplakin)
- Eng (endoglin)
- Faf2 (Fas associated factor family member 2)
- Fam32a (family with sequence similarity 32, member A)
- Fhod3 (formin homology 2 domain containing 3)
- Glmn (glomulin, FKBP associated protein)
- Gne (glucosamine (UDP-N-acetyl)-2-epimerase/N-acetylmannosamine kinase)
- Got2 (glutamatic-oxaloacetic transaminase 2, mitochondrial)
- Grhl2 (grainyhead like transcription factor 2)
- Gxylt1 (glucoside xylosyltransferase 1)
- Hibch (3-hydroxyisobutyryl-Coenzyme A hydrolase)
- Ift43 (intraflagellar transport 43)
- Jak3 (Janus kinase 3)
- Junb (jun B proto-oncogene, AP-1 transcription factor subunit)
- Krit1 (KRIT1, ankyrin repeat containing)
- Mdh2 (malate dehydrogenase 2, NAD (mitochondrial))
- Mllt10 (myeloid/lymphoid or mixed-lineage leukemia; translocated to, 10)
- Ndrg3 (N-myc downstream regulated gene 3)
- Nmnat2 (nicotinamide nucleotide adenylyltransferase 2)
- Nog (noggin)
- Nr6a1 (nuclear receptor subfamily 6, group A, member 1)
- Opa1 (OPA1, mitochondrial dynamin like GTPase)
- Pcnp (PEST proteolytic signal containing nuclear protein)
- Pdhb (pyruvate dehydrogenase (lipoamide) beta)
- Pibf1 (progesterone immunomodulatory binding factor 1)
- Pigq (phosphatidylinositol glycan anchor biosynthesis, class Q)
- Pkdcc (protein kinase domain containing, cytoplasmic)
- Pole2 (polymerase (DNA directed), epsilon 2 (p59 subunit))
- Prrc2c (proline-rich coiled-coil 2C)
- Psmg1 (proteasome (prosome, macropain) assembly chaperone 1)
- Rgl1 (ral guanine nucleotide dissociation stimulator,-like 1)
- Robo2 (roundabout guidance receptor 2)
- Sfmbt2 (Scm-like with four mbt domains 2)
- Sfr1 (SWI5 dependent recombination repair 1)
- Slc30a9 (solute carrier family 30 (zinc transporter), member 9)
- Sox4 (SRY (sex determining region Y)-box 4)
- Taf12 (TATA-box binding protein associated factor 12)
- Tbx20 (T-box 20)
- Tgds (TDP-glucose 4,6-dehydratase)
- Tmem70 (transmembrane protein 70)
- Ubc (ubiquitin C)
- Ube2f (ubiquitin-conjugating enzyme E2F (putative))
- Ubtf (upstream binding transcription factor, RNA polymerase I)
- Uggt1 (UDP-glucose glycoprotein glucosyltransferase 1)
- Vcan (versican)
- Zmym2 (zinc finger, MYM-type 2)
